Compound: TOLCAPONE
Species: Homo sapiens
Database: Probes & Drugs

Targets (23):
- ABCB11 (ATP binding cassette subfamily B member 11): biochemical pActivity 4.49; cellular pActivity 4.44
- ABCC3 (ATP binding cassette subfamily C member 3): cellular pActivity 4.07
- ABCC4 (ATP binding cassette subfamily C member 4 (PEL blood group)): cellular pActivity 4.78
- ADORA1 (adenosine A1 receptor): biochemical pActivity 4.81
- ADORA3 (adenosine A3 receptor): biochemical pActivity 4.92
- ADRA1A (adrenoceptor alpha 1A): biochemical pActivity 4.84
- AR (androgen receptor): biochemical pActivity 6.12
- COMT (catechol-O-methyltransferase): inhibitor; biochemical pActivity 9.56; drug target
- GPR35 (G protein-coupled receptor 35): cellular pActivity 4.72
- HTR1A (5-hydroxytryptamine receptor 1A): cellular pActivity 5.25
- KCNH2 (potassium voltage-gated channel subfamily H member 2): biochemical pActivity 5.71
- KLF10 (KLF transcription factor 10): cellular pActivity 4.3
- NR1I2 (nuclear receptor subfamily 1 group I member 2): biochemical pActivity 5.41
- NR1I3 (nuclear receptor subfamily 1 group I member 3): biochemical pActivity 4.89
- NR3C1 (nuclear receptor subfamily 3 group C member 1): biochemical pActivity 4.85
- PDE3A (phosphodiesterase 3A): biochemical pActivity 4.75
- PGR (progesterone receptor): biochemical pActivity 5.96
- PTGS1 (prostaglandin-endoperoxide synthase 1): biochemical pActivity 4.9
- PTGS2 (prostaglandin-endoperoxide synthase 2): biochemical pActivity 5.55
- RARB (retinoic acid receptor beta): cellular pActivity 4.58
- SLC6A2 (solute carrier family 6 member 2): biochemical pActivity 4.89
- SLC6A3 (solute carrier family 6 member 3): biochemical pActivity 5.96
- TTR (transthyretin): biochemical pActivity 7.14
